protein-DNA covalent cross-linking repair
Rattus norvegicus, Gene Ontology annotations

The removal of covalent cross-link between DNA and a protein.

Identifier: GO:0106300
Synonyms: resolution of protein-DNA covalent cross-linking
Parent terms: is a DNA repair
Aspect: biological process
Evidence codes: IBA biological aspect of ancestor; IEA electronic annotation; ISO sequence orthology; ISS sequence or structural similarity

Genes annotated directly (8):
- Vcpip1 (valosin containing protein interacting protein 1): involved in, ISS; IBA; IEA; ISO
- Brip1 (BRCA1 interacting DNA helicase 1): involved in, ISO
- Fam111a (FAM111 trypsin like peptidase A): involved in, IBA; ISO
- Vcp (valosin-containing protein): involved in, ISS; IEA; ISO
- Fam111al1 (FAM111 trypsin like peptidase A like 1): involved in, IBA
- Tex264 (testis expressed 264, ER-phagy receptor): involved in, ISO
- Hmces (5-hydroxymethylcytosine binding, ES cell specific): involved in, IEA; ISS; IBA; ISO
- Sprtn (SprT-like N-terminal domain): involved in, ISS; IBA; IEA; ISO
